Disease: visceral heterotaxy 7
Species: Xenopus laevis
Database: Alliance of Genome Resources disease annotations
Description: A visceral heterotaxy that is characterized by complex congenital heart malformations and/or situs inversus and caused by defects in the normal left-right asymmetric positioning of internal organs and that has material basis in homozygous or compound heterozygous mutation in the MMP21 gene on chromosome 10q26.
Identifier: DOID:0051021
Synonyms: HTX7; Visceral Heterotaxy 7, Autosomal
Parent terms: is a autosomal recessive disease; is a Visceroatrial Heterotaxy, Autosomal Recessive
Evidence codes: IEA electronic annotation

Associated genes (1):
- mmp21.L (matrix metallopeptidase 21 L homeolog): implicated via orthology, IEA based on MMP21 (Hsa)
